Organism: Homo sapiens
Source: Enrichr library lncHUB lncRNA Co-Expression
Set type: genes whose expression correlates most with the named gene across public RNA-seq samples
Resource: https://amp.pharm.mssm.edu/lnchub/

Genes (100):
DNAJB13 IGSF10 HSD17B4 CFAP69 AMY1B USP22 DMXL1 MALT1 H2BC18 CCN4 TAS2R31 CT45A2 TSHZ2 DCAF12L2 OR10D3 H2BC11 ORM2 H2AC18 CBLL1 ANKH CT45A1 PCDH18 ELOA3BP SPTBN2 MMP16
ZNF479 OR8G1 AMY1C CT45A6 THBS4 TMPRSS2 MKX ELOA2 ST7 ADAMTS9 IL17RD OR8G5 CT45A3 FAT3 TGFB2 DOK5 FAM153B H2BC14 OR2AT4 ELOA3P BOC ZFHX4 RCAN3 ORM1 OR8B8
CT45A9 CT45A10 ZNF462 MTX3 AGRN H2BC13 CT45A5 H2AC14 ZNF286A TRPV6 LINC02203 MON1B C20orf144 PAPOLB FAM218A COL25A1 ARHGAP28 RSPO1 KIRREL3 NIPAL3 H2AC19 MTRNR2L8 MEOX2 CCDC144NL SCYL1
OR8B4 TEX47 CDON CT45A7 FAM9C TEX28 DAPL1 OR8D2 PRR16 ATP2C1 H2BC4 H2BC7 ELOA3DP OR4N4 RAB1B DCHS2 MEOX1 AMY1A ODAD2 FAT4 CT45A8 TKTL1 PASD1 ADAMTS3 MARCOL

Gene list: LINC02751
